NONHSAG022818
Homo sapiens, miEAA, NPInter mature

microRNAs (28):
hsa-miR-4735-5p hsa-miR-302a-3p hsa-miR-106a-3p hsa-miR-665 hsa-miR-520e-3p hsa-miR-520d-5p hsa-miR-372-3p hsa-miR-520b-3p hsa-miR-20b-3p hsa-miR-520c-3p hsa-miR-520f-3p hsa-miR-373-3p hsa-miR-532-3p hsa-miR-28-3p hsa-miR-526b-3p hsa-miR-520a-5p hsa-miR-708-3p hsa-miR-519d-3p hsa-miR-302e hsa-miR-93-3p hsa-miR-3118 hsa-miR-302d-3p hsa-miR-3139 hsa-miR-134-5p hsa-miR-302b-3p
hsa-miR-106b-3p hsa-miR-6835-3p hsa-miR-758-3p
